# abnormal mesoderm development

Organism: Mus musculus (genes given as human orthologs)
Source: Harmonizome dataset MPO Gene-Phenotype Associations
Set type: phenotype
Association: gene-phenotype associations from phenotyping studies of knockout mice
Measurement: association by various assays depending on phenotype

failure or abnormality in the formation of the middle of the three primary germ layers of the embryo (the others being ectoderm and endoderm) during gastrulation; mesoderm is the origin of connective tissues, myoblasts, blood, the cardiovascular and lymphatic systems, most of the urogenital system, and the lining of the pericardial, pleural, and peritoneal cavities (Mammalian Phenotype Ontology, MP_0001680)

Genes (136):
- ACVR1 (activin A receptor type 1)
- ACVR1B (activin A receptor type 1B)
- ADAM10 (ADAM metallopeptidase domain 10)
- AFDN (afadin, adherens junction formation factor)
- AMN (amnion associated transmembrane protein)
- APC (APC regulator of Wnt signaling pathway)
- APH1A (aph-1A gamma-secretase subunit)
- ARC (activity regulated cytoskeleton associated protein)
- ARID1A (AT-rich interaction domain 1A)
- AXIN1 (axin 1)
- BMP4 (bone morphogenetic protein 4)
- BMP5 (bone morphogenetic protein 5)
- BMPR1A (bone morphogenetic protein receptor type 1A)
- BMPR2 (bone morphogenetic protein receptor type 2)
- BPTF (bromodomain PHD finger transcription factor)
- BRCA1 (BRCA1 DNA repair associated)
- CHD8 (chromodomain helicase DNA binding protein 8)
- CHRD (chordin)
- COL2A1 (collagen type II alpha 1 chain)
- COPS3 (COP9 signalosome subunit 3)
- CRB2 (crumbs cell polarity complex component 2)
- CRIPTO (cripto, EGF-CFC family member)
- CTNNB1 (catenin beta 1)
- DACT1 (dishevelled binding antagonist of beta catenin 1)
- DAD1 (defender against cell death 1)
- DAG1 (dystroglycan 1)
- DDX11 (DEAD/H-box helicase 11)
- DHX9 (DExH-box helicase 9)
- DLL1 (delta like canonical Notch ligand 1)
- DLL3 (delta like canonical Notch ligand 3)
- DRAP1 (DR1 associated protein 1)
- ECSIT (ECSIT signaling integrator)
- EIF4G2 (eukaryotic translation initiation factor 4 gamma 2)
- ELF5 (E74 like ETS transcription factor 5)
- EOMES (eomesodermin)
- EPB41L5 (erythrocyte membrane protein band 4.1 like 5)
- EPHA2 (EPH receptor A2)
- EXOC4 (exocyst complex component 4)
- EXT1 (exostosin glycosyltransferase 1)
- EXT2 (exostosin glycosyltransferase 2)
- FGF8 (fibroblast growth factor 8)
- FGFR1 (fibroblast growth factor receptor 1)
- FN1 (fibronectin 1)
- FOXA2 (forkhead box A2)
- FOXD3 (forkhead box D3)
- FOXF1 (forkhead box F1)
- FOXH1 (forkhead box H1)
- G6PD (glucose-6-phosphate dehydrogenase)
- GCLC (glutamate-cysteine ligase catalytic subunit)
- GDF3 (growth differentiation factor 3)
- GNPNAT1 (glucosamine-phosphate N-acetyltransferase 1)
- HAND1 (heart and neural crest derivatives expressed 1)
- HIRA (histone cell cycle regulator)
- HNF4A (hepatocyte nuclear factor 4 alpha)
- IFT172 (intraflagellar transport 172)
- IFT38 (intraflagellar transport 38)
- ISL1 (ISL LIM homeobox 1)
- ITGA5 (integrin subunit alpha 5)
- KAT2A (lysine acetyltransferase 2A)
- KIF3A (kinesin family member 3A)
- KMT2A (lysine methyltransferase 2A)
- LHX1 (LIM homeobox 1)
- LRP6 (LDL receptor related protein 6)
- MACF1 (microtubule actin crosslinking factor 1)
- MECOM (MDS1 and EVI1 complex locus)
- MESD (mesoderm development LRP chaperone)
- MESP1 (mesoderm posterior bHLH transcription factor 1)
- MESP2 (mesoderm posterior bHLH transcription factor 2)
- METAP2 (methionyl aminopeptidase 2)
- MIB1 (MIB E3 ubiquitin protein ligase 1)
- MIXL1 (Mix paired-like homeobox)
- MSGN1 (mesogenin 1)
- MYL1 (myosin light chain 1)
- NCKAP1 (NCK associated protein 1)
- NF2 (NF2, moesin-ezrin-radixin like (MERLIN) tumor suppressor)
- NFE2L1 (NFE2 like bZIP transcription factor 1)
- NODAL (nodal growth differentiation factor)
- NR5A2 (nuclear receptor subfamily 5 group A member 2)
- NSD1 (nuclear receptor binding SET domain protein 1)
- NUP133 (nucleoporin 133)
- OTX2 (orthodenticle homeobox 2)
- PALB2 (partner and localizer of BRCA2)
- PAX2 (paired box 2)
- PDPK1 (3-phosphoinositide dependent protein kinase 1)
- PIK3C3 (phosphatidylinositol 3-kinase catalytic subunit type 3)
- PITX2 (paired like homeodomain 2)
- PKNOX1 (PBX/knotted 1 homeobox 1)
- PLPP3 (phospholipid phosphatase 3)
- POGLUT1 (protein O-glucosyltransferase 1)
- PPP1R8 (protein phosphatase 1 regulatory subunit 8)
- PPP2CA (protein phosphatase 2 catalytic subunit alpha)
- PRICKLE1 (prickle planar cell polarity protein 1)
- PRKAR1A (protein kinase cAMP-dependent type I regulatory subunit alpha)
- PRKCI (protein kinase C iota)
- PTK2 (protein tyrosine kinase 2)
- PTPN11 (protein tyrosine phosphatase non-receptor type 11)
- RAC1 (Rac family small GTPase 1)
- RAD51 (RAD51 recombinase)
- RANGAP1 (Ran GTPase activating protein 1)
- RDH10 (retinol dehydrogenase 10)
- RNF2 (ring finger protein 2)
- RTEL1 (regulator of telomere elongation helicase 1)
- SALL4 (spalt like transcription factor 4)
- SKI (SKI proto-oncogene)
- SLC31A1 (solute carrier family 31 member 1)
- SMAD1 (SMAD family member 1)
- SMAD2 (SMAD family member 2)
- SMAD4 (SMAD family member 4)
- SMAD5 (SMAD family member 5)
- SNAI1 (snail family transcriptional repressor 1)
- SRF (serum response factor)
- STAT3 (signal transducer and activator of transcription 3)
- TBX6 (T-box transcription factor 6)
- TBXT (T-box transcription factor T)
- TCF15 (transcription factor 15)
- TCF7L1 (transcription factor 7 like 1)
- TENM4 (teneurin transmembrane protein 4)
- TFAP2C (transcription factor AP-2 gamma)
- TJP2 (tight junction protein 2)
- TLN1 (talin 1)
- TPT1 (tumor protein, translationally-controlled 1)
- TRIM28 (tripartite motif containing 28)
- TRIM33 (tripartite motif containing 33)
- TSG101 (tumor susceptibility 101)
- TSIX (TSIX transcript, XIST antisense RNA)
- UGDH (UDP-glucose 6-dehydrogenase)
- UHRF1 (ubiquitin like with PHD and ring finger domains 1)
- VCL (vinculin)
- VPS41 (VPS41 subunit of HOPS complex)
- WASL (WASP like actin nucleation promoting factor)
- WLS (Wnt ligand secretion mediator)
- WNT3 (Wnt family member 3)
- WNT3A (Wnt family member 3A)
- WNT5A (Wnt family member 5A)
- XRCC1 (X-ray repair cross complementing 1)
- ZIC3 (Zic family zinc finger 3)

Link: http://www.informatics.jax.org/searches/Phat.cgi?id=MP:0001680
